Compounds and their targets, DGIdb
Organism: Homo sapiens
Each line gives the genes, then the name.

OPRD1 (agonist; GuideToPharmacology) -> DELTORPHIN II
OPRD1 (agonist; GuideToPharmacology); OPRK1 (agonist; GuideToPharmacology) -> β-ENDORPHIN
OPRD1 (agonist; GuideToPharmacology); OPRK1 (agonist; GuideToPharmacology); OPRM1 (agonist; GuideToPharmacology) -> (-)-CYCLAZOCINE
OPRD1 (agonist; GuideToPharmacology); OPRM1 (agonist; DTC, GuideToPharmacology) -> ENDOMORPHIN-1
OPRD1 (agonist; GuideToPharmacology); OPRM1 (agonist; GuideToPharmacology) -> DADLE
OPRD1 (agonist; GuideToPharmacology); OPRM1 (agonist; GuideToPharmacology) -> SRI22141
OPRD1 (agonist; GuideToPharmacology); OPRM1 (agonist; GuideToPharmacology); OPRK1 (agonist; GuideToPharmacology) -> DIHYDROMORPHINE
OPRD1 (agonist; GuideToPharmacology); OPRM1 (agonist; GuideToPharmacology); OPRK1 (agonist; GuideToPharmacology) -> UFP-512
OPRD1 (agonist; GuideToPharmacology); OPRM1 (agonist; GuideToPharmacology); OPRK1 (agonist; GuideToPharmacology) -> BILORPHIN
OPRD1 (agonist; GuideToPharmacology); OPRM1 (agonist; GuideToPharmacology); OPRK1 (agonist; GuideToPharmacology) -> DYNORPHIN A-(1-13)
OPRD1 (agonist; GuideToPharmacology); SLCO1A2 (GuideToPharmacology) -> [3H]DPDPE
OPRD1 (agonist; GuideToPharmacology); SLCO1C1 (inhibitor; GuideToPharmacology) -> DPDPE
OPRD1 (agonist; GuideToPharmacology, TdgClinicalTrial); OPRK1 (inhibitor; DTC, GuideToPharmacology, TdgClinicalTrial); OPRM1 (inhibitor; GuideToPharmacology, TdgClinicalTrial) -> NALMEFENE
OPRD1 (agonist; GuideToPharmacology, TdgClinicalTrial); OPRM1 (agonist; GuideToPharmacology); OPRK1 (agonist; GuideToPharmacology) -> ADL5747
OPRD1 (inhibitor; ChEMBL); OPRK1 (inhibitor; ChEMBL); OPRM1 (inhibitor; ChEMBL) -> ODELEPRAN
OPRD1 (inhibitor; ChEMBL); OPRK1 (inhibitor; ChEMBL); OPRM1 (inhibitor; ChEMBL) -> NALMEFENE HYDROCHLORIDE
OPRD1 (inhibitor; GuideToPharmacology) -> TIPPψ
OPRD1 (inhibitor; GuideToPharmacology); OPRK1 (inhibitor; ChEMBL, GuideToPharmacology, TTD); OPRM1 (inhibitor; GuideToPharmacology) -> ATICAPRANT
OPRD1 (inhibitor; GuideToPharmacology); OPRK1 (inhibitor; GuideToPharmacology); OPRM1 (inhibitor; GuideToPharmacology) -> BNTX
OPRD1 (inhibitor; GuideToPharmacology); OPRK1 (inhibitor; GuideToPharmacology); OPRM1 (inhibitor; GuideToPharmacology) -> QUADAZOCINE
OPRD1 (inhibitor; GuideToPharmacology); OPRM1 (inhibitor; GuideToPharmacology) -> CTAP
OPRD1 (inhibitor; GuideToPharmacology); OPRM1 (inhibitor; GuideToPharmacology); OPRK1 (inhibitor; GuideToPharmacology) -> NFP
OPRD1 (modulator; GuideToPharmacology) -> BMS-986187
OPRK1 (DTC) -> 12-EPI-SALVINORIN A
OPRK1 (DTC) -> 2-PYRIDYLCARBOXALDEHYDE P-NITROBENZOYL HYDRAZONE
OPRK1 (DTC) -> 12-EPI-SALVINORIN B ETHOXYMETHYL ETHER
OPRK1 (DTC); OPRM1 (DTC) -> KMN-21
OPRK1 (TTD) -> CR-665
OPRK1 (TTD) -> NIRAVOLINE
OPRK1 (TTD) -> PHN-131
OPRK1 (TTD) -> BRL-52656
OPRK1 (TTD) -> CR-845 iv infusion
OPRK1 (TTD) -> PF-4455242
OPRK1 (TTD) -> APADOLINE
OPRK1 (TTD); OPN4 (TTD) -> Nalbuphine hydrochloride ER
OPRK1 (TTD); OPN4 (TTD); OPRD1 (TTD) -> LY-25582
OPRK1 (TdgClinicalTrial) -> CR665
OPRK1 (agonist; ChEMBL); OPRM1 (agonist; ChEMBL) -> BUTORPHANOL TARTRATE
OPRK1 (agonist; ChEMBL); OPRM1 (agonist; ChEMBL) -> ANILERIDINE PHOSPHATE
OPRK1 (agonist; ChEMBL); OPRM1 (agonist; ChEMBL); OPRD1 (agonist; ChEMBL) -> CODEINE PHOSPHATE
